Organism: Homo sapiens
Source: DisGeNET, all sources
Class: Mental or Behavioral Dysfunction

Score 0.1 to 0.3 (25):
- COMT (catechol-O-methyltransferase)
- SLC25A4 (solute carrier family 25 member 4)
- ARVCF (ARVCF delta catenin family member)
- ATP2A2 (ATPase sarcoplasmic/endoplasmic reticulum Ca2+ transporting 2)
- CHRNA7 (cholinergic receptor nicotinic alpha 7 subunit)
- CLCN4 (Cl-/H+ antiporter 4)
- DNMT3A (DNA methyltransferase 3 alpha)
- FLI1 (Fli-1 proto-oncogene, ETS transcription factor)
- GP1BB (glycoprotein Ib platelet subunit beta)
- MECP2 (methyl-CpG binding protein 2)
- POLG (DNA polymerase gamma, catalytic subunit)
- RPS6KA3 (ribosomal protein S6 kinase A3)
- RREB1 (ras responsive element binding protein 1)
- SMPD1 (sphingomyelin phosphodiesterase 1)
- TBX1 (T-box transcription factor 1)
- HIRA (histone cell cycle regulator)
- UFD1 (ubiquitin recognition factor in ER associated degradation 1)
- USP8 (ubiquitin specific peptidase 8)
- SEC24C (SEC24 homolog C, COPII component)
- POLG2 (DNA polymerase gamma 2, accessory subunit)
- RRM2B (ribonucleotide reductase regulatory TP53 inducible subunit M2B)
- TWNK (twinkle mtDNA helicase)
- CDH23 (cadherin related 23)
- FA2H (fatty acid 2-hydroxylase)
- JMJD1C (jumonji domain containing 1C)

Score below 0.1, mostly text-mined (135):
TH, DRD3, BDNF, MAOA, HTR2A, SLC6A4, DRD2, DRD4, ERDA1, DAO, PLA2G1B, S100B, TCF4, BRD1, TPH2, DDC, DRD1, GABRA5, GRM3, HTR1F, HTR2C, HTR3A, KCNN3, MAFD1, MAFD2,
PFKL, SLC6A3, YWHAZ, HTR3B, CLOCK, DISC1, GPRC5D, GPRC5C, DTNBP1, PLB1, DGKH, MAFD4, MAFD6, TSNAX-DISC1, ADARB1, ADORA1, ADRB2, GRK3, AGT, ANK3, BMAL1, ATP1A3, ATP1B3, CACNA1C, CD36,
CRH, ACE, DLX4, DRD5, EIF4EBP1, ERBB4, EVC, F2R, FAT1, GABRB3, GAD1, GNAZ, UTS2R, MCHR1, GRIA3, GSK3B, NRG1, HTR6, HTR7, IGF1, IGFBP2, IMPA2, ITGA9, KCNQ2, NCAM1,
NOTCH4, P2RX7, PIP4K2A, PLA2G2A, PLA2G4A, SSTR5, VAMP2, VAMP7, TACR1, TNF, TPH1, TRPM2, WFS1, NR4A3, SLC14A2, FZD4, PLA2G6, PLA2G10, NR1I2, PER3, HIP1R, DCLK1, MAGI1, GPR50, VAMP3,
ABCG1, MAGI2, NR1H4, HMGXB4, TOM1, UTS2, VWA8, MLC1, CUX2, SYNE1, LPAR3, PRPF6, DISC2, GPR78, BFAR, PBRM1, PACC1, IMPACT, LGR6, SLC52A2, NPL, MCHR2, SHANK3, CHRFAM7A, MRGPRX3,
MRGPRX4, GPR151, PWAR1, OXER1, GPRC6A, MRGPRX1, DAOA, DAOA-AS1, VN1R17P, GPR166P

Disease: MAJOR AFFECTIVE DISORDER 6
UMLS: C1970945
